# phosphotransferase activity, alcohol group as acceptor

Organism: Xenopus tropicalis
Source: Gene Ontology annotations
Aspect: molecular function
Further genes annotated only to more specific terms: 995
Evidence codes: IBA biological aspect of ancestor; IEA electronic annotation

Catalysis of the transfer of a phosphorus-containing group from one compound (donor) to an alcohol group (acceptor).

Genes annotated directly (3):
- pomk (protein-O-mannose kinase): enables, IBA
- fam20b (family with sequence similarity 20 member B): enables, IBA
- LOC100494742 (extracellular serine/threonine protein kinase FAM20C): enables, IBA

Genes annotated directly: enables, IEA (12):
- nadk2 (NAD kinase 2, mitochondrial)
- adpgk (ADP dependent glucokinase)
- gk5 (glycerol kinase 5)
- adpgkl (ADP-dependent glucokinase like)
- fggy (FGGY carbohydrate kinase domain containing)
- galk1 (galactokinase 1)
- galk2 (galactokinase 2)
- XB5896631 (glucuronokinase 1)
- mvk (mevalonate kinase)
- XB5992952 (provisional ortholog of ADP dependent glucokinase)
- pik3c3 (phosphatidylinositol 3-kinase catalytic subunit type 3)
- gk (glycerol kinase)

Shown not to apply (2):
- fam20a (family with sequence similarity 20 member A): enables, IBA
- fam20a.2 (family with sequence similarity 20 member A gene 2): enables, IBA

Identifier: GO:0016773
Parent terms: is a transferase activity, transferring phosphorus-containing groups
Child terms with annotated genes: tRNA 2'-phosphotransferase activity (1); NAD+ kinase activity (2); adenylylsulfate kinase activity (2); choline kinase activity (2); dephospho-CoA kinase activity (2); ATP-dependent diacylglycerol kinase activity (10); dolichol kinase activity (1); ethanolamine kinase activity (3); galactokinase activity (2); glycerol kinase activity (2); glycerone kinase activity (1); hexokinase activity (7); ketohexokinase activity (1); mevalonate kinase activity (1); pantothenate kinase activity (4); protein kinase activity (902); pyruvate kinase activity (2); ribokinase activity (1); D-xylulokinase activity (1); phosphofructokinase activity (6); pyridoxal kinase activity (1); sphingosine kinase activity (2); riboflavin kinase activity (1); glycerate kinase activity (1); N-acylmannosamine kinase activity (1); D-ribulokinase activity (1); nucleoside kinase activity (7); N-acetylgalactosamine kinase activity (1); ADP-specific glucokinase activity (3); L-seryl-tRNA(Sec) kinase activity (1); gluconokinase activity (1); acylglycerol kinase activity (1); alkylglycerol kinase activity (3); glucose-1,6-bisphosphate synthase activity (1); glucuronokinase activity (1); hydroxylysine kinase activity (1); nucleoside phosphotransferase activity (2); fucokinase activity (1); ribosylnicotinamide kinase activity (2); sedoheptulokinase activity (1); triokinase activity (1); polynucleotide 5'-hydroxyl-kinase activity (3); inositol tetrakisphosphate kinase activity (3); inositol trisphosphate kinase activity (7); phosphatidylinositol kinase activity (19); nicotinate riboside kinase activity (2); protein-ribulosamine 3-kinase activity (2); inositol pentakisphosphate kinase activity (1)
